Gene set: Human astrovirus 6 nonstructural protein
Species: Homo sapiens
Database: Enrichr library Virus-Host PPI P-HIPSTer 2020
Set type: human proteins that interact, or are predicted to interact, with a virus or viral protein
Resource: http://phipster.org/

Genes (19):
BRCA1, YWHAQ, YWHAZ, NR4A1, STAT1, STAT3, PPARG, APP, YWHAH, YWHAB, VHL, ESR1, RARA, YWHAG, YWHAE, GRB2, SRC, ATM, AR
